nephrolithiasis
Homo sapiens, Harmonizome dataset HPO Gene-Disease Associations

Formation of stones in the KIDNEY. (Experimental Factor Ontology, EFO_0004253)

Link: http://compbio.charite.de/hpoweb/showterm?id=HP:0000787
Set type: phenotype
Association: gene-phenotype associations by mapping disease genes to disease phenotypes
Measurement: association by data aggregation

Genes (66):
HSPG2, GNA11, PLG, PPM1B, CAMKMT, KRT17, PREPL, HNF1B, GDF2, VIPAS39, CTNS, ANTXR1, CLDN19, SERPINH1, HGD, LIMK1, HPRT1, ELN, CLIP2, GTF2IRD1, CASR, PRPS1, FBN1, MOCS1, ATP7B,
GRHPR, SLC37A4, PAX2, SLC6A20, VDR, PIK3R1, CACNA1D, CYP27A1, NHERF1, XDH, SLC3A1, ACVRL1, SLC34A1, APRT, HOGA1, PLCD1, ATP6V1B1, SI, SLC34A3, CYP24A1, OCRL, AP2S1, SLC36A2, CDC73, ENG,
G6PC1, TBL2, CLCN5, SLC22A12, SLC6A19, SLC7A9, VPS33B, RFC2, SMAD4, CLDN16, ARMC5, GTF2I, AIP, AGXT, MOCS2, BAZ1B
